Kinase: RPS6KA4 (ribosomal protein S6 kinase A4)
Organism: Homo sapiens
Source: KEA3, PhosD.All library
Content: substrates predicted by PhosD

Predicted substrates (254):
ABL1, ACVR1B, AIP, AKT1, ANKRD28, ARID1B, ARRB1, ASCC3, ATF1, ATF2, ATF3, ATF4, ATF6, ATF7IP, ATM, ATR, AURKA, AURKB, BARD1, BCAR1, BCL3, BRAF, BTK, CAMK1, CAMK2A,
CAMK2D, CAMK4, CCNF, CD4, CD79A, CDK1, CDK10, CDK2, CDK3, CDK4, CDK5, CDK6, CDK7, CDK9, CDKN2A, CEBPA, CEBPB, CEBPD, CFTR, CHD7, CHEK1, CHUK, CLTC, COL14A1, COPS2,
CREB1, CREM, CRIP2, CSNK1G1, CSNK1G2, CSNK2A1, CSNK2A2, DMAP1, DNMT1, DYRK1A, EGFR, EHMT1, EHMT2, EIF2AK4, ELAVL1, EP400, ERBB2, EZH2, FGR, FHL1, FHL2, FHL3, FHL5, FKBP4, FKBP5,
FKBP8, FLNA, FLNC, FN1, FOS, FUS, FYN, GABPB1, GATA4, GIT2, GPN1, GPS1, GRB2, GRK5, GSK3A, GSK3B, HDX, HIPK3, HLA-B, HLCS, HNF1B, HNRNPA1, HNRNPM, HNRNPU, IKBKB,
IKBKE, IRAK1, ISL1, JUN, KDM1A, L1CAM, LASP1, LATS1, LMO4, LONRF3, LRRK2, LYN, MAFK, MAP2K1, MAP2K5, MAP2K6, MAP3K1, MAP3K14, MAP3K3, MAP3K7, MAP3K8, MAP4K1, MAPK1, MAPK10, MAPK14,
MAPK3, MAPK8, MAPK9, MAPKAPK2, MATR3, MEIS1, MEOX2, MOS, MST1R, MTA1, MTA2, MTOR, MTPN, NCOR1, NCOR2, NEBL, NEDD9, NEK6, NFKB1, NFKB2, NFKBIA, NFKBIB, NFKBIE, NKX2-1, NOTCH1,
NTPCR, NUCLEOLIN, OGT, PABPC1, PASK, PDCD11, PDLIM2, PDX1, PIAS1, PIAS3, PIAS4, PLK1, POGZ, POU2F1, PPARGC1A, PPP1R13L, PPP5C, PRKACA, PRKCA, PRKCE, PRKCZ, PRKDC, PRKG1, PSMA1, PSMA2,
PSMA3, PSMA4, PSMA5, PSMA7, PSMC1, PSMD10, PSTPIP1, PTK2, RAD23A, RAF1, RBM8A, RBPJ, REL, RELA, RELB, RFC1, RFC4, RFC5, RIOK2, RIOK3, RIPK2, RIPK3, RPAP3, RPS6KA1, RPS6KA2,
RPS6KA3, RPS6KA4, RPS6KA5, RUVBL1, RUVBL2, SAFB, SAFB2, SFPQ, SGK1, SH3GLB1, SH3KBP1, SHANK1, SIX3, SMARCA5, SMG1, SNRNP70, SORBS3, SRC, SRPK1, STAT1, STAT3, STAT6, STK11, STK36, STUB1,
SUFU, SYK, TARDBP, TBK1, TERF1, TERF2IP, TES, TGM2, TNIK, TP53, TP53BP2, TP63, TP73, TRIB3, TRIP6, TRRAP, TSSK4, TTN, UBQLN2, ULK2, VAV1, VAV3, VCAM1, VCP, WNK1,
XBP1, ZEB2, ZHX1, ZMYM2
